Organism: Xenopus tropicalis
Source: Gene Ontology annotations
Aspect: biological process
Evidence codes: IEA electronic annotation

Genes annotated directly (2):
- fbxl20 (F-box and leucine-rich repeat protein 20): acts upstream of or within, IEA
- lacc1 (laccase (multicopper oxidoreductase) domain containing 1): acts upstream of or within, IEA

Further genes annotated to more specific terms (209):
fucol-e.2, parp9, LOC100490663, cgas, n4bp1, XB5957862, LOC100498436, rigi, aoah, LOC108644487, tnfaip6, LOC100498266, ppard, tlr1, setd6, rasgrp4, ahsg, il10, lats2, sema7a, LOC116411514, XB5899551, sec14l5, LOC116409470, cst7,
sarm1, tbk1, casp1, extl3, LOC116411568, ptx, LOC108645831, LOC105945805, LOC100485927, LOC116410508, LOC116406494, nlrx1, LOC116407978, ticam1, nr1h2, LOC100490602, fndc4, cd200r1, LOC108645259, LOC116407934, samhd1, LOC101731378, tnfaip8l2, LOC116410507, ikbke,
LOC116407075, abhd8, ptger4, LOC116411056, otud4, wdfy1, spsb3, otulin, ecsit, LOC101734126, LOC100493885, trafd1, XB5774338, LOC116410477, LOC116409445, xiap, akirin2, LOC108645586, lgr4, LOC116410487, LOC116410896, LOC116410505, LOC100487921, LOC101732196, cd200r1.3,
ttc1, XB5899797, LOC100488231, LOC101730673, il16, LOC116408942, LOC100487973, LOC733712, LOC116411521, cptp, LOC108645355, parp14.2, LOC100492034, parp14, LOC116407952, elmod2, nek7, fucolectin-e, LOC116408944, LOC100498493, rasgrp1, zbp1, LOC100491693, LOC116408363, sting1,
LOC101732841, ncr3, LOC100490049, LOC116410520, pik3r6, acod1, MGC147231, LOC116408571, nod1, alpk1, nr1h5, LOC101730829, tlr5, tlr14.2, LOC116410504, LOC100495147, brcc3, LOC116409444, crtam, tlr14.3, LOC100495962, pparg, zdhhc5, dhx58, LOC100487218,
traf3, LOC116411481, ggt1, XB5767169, macir, tlr21, LOC100485358, tnip2, sbno2, nlrc3, erbin, cadm1, ripk1, tlr2, armh1, LOC108648819, LOC108648783, LOC101730707, tlr8, LOC100495326, casp2, nlrc5, tlr7, gpsm3, il22,
tlr9, LOC116409443, LOC116406954, LOC116407562, ifi35, LOC105946696, setd4, LOC116408366, gramd4, LOC116411055, cd200r1.2, acod1lb, ccdc134, LOC116411112, tlr13, LOC100488592, unc93b1, XB5889249, LOC116410509, LOC105945919, tasl, LOC116410870, XB5892895, mavs, cactin,
mkrn2, LOC116407632, LOC116407615, LOC101733552, lrrc19, nlrp1, smpdl3a, gpatch3, nr1h4, LOC116410804, rora, LOC100493719, myd88, spata2, ripk2, tlr6, LOC105947605, ptpn22, ifih1, LOC733482, LOC100485144, acod1la, XB5842389, tlr22, traf3ip3,
LOC116407927, tirap, LOC100490809, ppara, LOC116408943, XB5953580, LOC116408205, tifa, LOC101733659

GO term: regulation of defense response
Any process that modulates the frequency, rate or extent of a defense response.
Identifier: GO:0031347
Parent terms: is a regulation of response to stress
Regulates: regulates defense response
Child terms with annotated genes: regulation of antimicrobial humoral response (3); regulation of cellular defense response (22); negative regulation of defense response (36); positive regulation of defense response (120); regulation of innate immune response (166); regulation of defense response to virus (4); regulation of inflammatory response (44)
